Compound: PD084374
Species: Homo sapiens
Database: Probes & Drugs

Targets (4):
- KDR (kinase insert domain receptor): biochemical pActivity 9.0
- LCK (LCK proto-oncogene, Src family tyrosine kinase): biochemical pActivity 7.75
- MET (MET proto-oncogene, receptor tyrosine kinase): biochemical pActivity 6.34
- TEK (TEK receptor tyrosine kinase): biochemical pActivity 6.58
